PD070361
Homo sapiens, Probes & Drugs

Targets (4):
- AURKA (aurora kinase A): cellular pActivity 9.23
- CYP3A4 (cytochrome P450 family 3 subfamily A member 4): biochemical pActivity 5.03
- CYP2C9 (cytochrome P450 family 2 subfamily C member 9): biochemical pActivity 5.77
- CYP1A2 (cytochrome P450 family 1 subfamily A member 2): biochemical pActivity 4.26
